Organism: Homo sapiens
Source: UniBind robust binding sites (part 1 of 7)
Method: ChIP-seq peaks with a well-placed motif match, within 1000 bases of a transcription start site; from most of the collection's experiments

Genes with a site, most supported first (18265):
RSBN1, AL137856.1, LINC01132, ENSG00000289377, LNCATV, ENSG00000258082, VIM, HNRNPF, PIK3AP1, ERLIN1, LDHA, MALAT1, RBM14, RBM14-RBM4, MAP1LC3B2, CCP110, SPN, QPRT, H3-3B, UNK, MIR4738, PAF1, MED29, PPP6R1, RFX8,
DARS1-AS1, MIR4437, ENSG00000289389, STAT4-AS1, SGO2, ZBED4, ANKRD28, NDUFAF3, DALRD3, MIR191, MBD4, IFT122, ELF2, ENSG00000288785, BRD8, KIF20A, H2BC11, MTO1, CEP43, Z94721.1, ENSG00000272980, Z94721.3, REPIN1, ENSG00000202360, CDK5RAP2,
SAMD13, HMX3, TSSC4, KDM2A, TESMIN, UCP2, AP003717.4, ATF7IP, ENSG00000244573, ENSG00000290040, GIHCG, FBXO34, FBXO34-AS1, SNAPC1, PRMT2IP, REXO5, ERI2, LOC112694756, AC009063.1, MRPL27, EME1, TSPOAP1-AS1, DNMT1, ENSG00000267174, ADGRE5,
ENSG00000269243, UPF1, WDR62, THAP8, ODAD1, AC007100.1, VAMP8, AFF3, CFLAR, RNU6-919P, STT3B, ENSG00000288926, NNT, ENSG00000248092, H2AC11, PRRC2A, ENSG00000289375, COX7A2, YWHAZ, RNF139, RNF139-DT, DENND3-AS1, UBAP2, RN7SKP114, ENSG00000288949,
CRAT, PTPA, TASL, LINC01409, ENSG00000291215, KLHL17, SDF4, B3GALT6, AURKAIP1, CDK11A, ENSG00000227775, NADK, GNB1, MORN1, RER1, KCNAB2, DNAJC11, ENO1, ENO1-AS1, ENSG00000232208, H6PD, SLC25A33, CTNNBIP1, PGD, TARDBP,
UBIAD1, MAD2L2, RNU5E-1, AL021155.5, MIIP, DHRS3, ENSG00000288927, PRDM2, ENSG00000235084, ENSG00000237301, NBPF1, ENSG00000186301, CROCCP2, RCC2, UBR4, ENSG00000158747, MICOS10, MICOS10-DT, ENSG00000270136, PLA2G2C, EIF4G3, AL031005.2, ECE1, NBPF3, ENSG00000231978,
ZBTB40, HMGCL, RCAN3, CLIC4, MTFR1L, AL020996.1, STMN1, MIR3917, CEP85, HMGN2, ENSG00000289452, ARID1A, ENSG00000290006, PIGV, IFI6, MED18, PHACTR4, TAF12, ENSG00000229388, AL360012.1, RNU11, EPB41, LAPTM5, PTP4A2, LOC128031832,
KHDRBS1, TXLNA, IQCC, ENSG00000224066, S100PBP, YARS1, ZSCAN20, AGO3, STK40, MRPS15, SNIP1, GNL2, INPP5B, NDUFS5, MACF1, PPIE, SCMH1, SCMH1-DT, AC093151.8, YBX1, ENSG00000285728, P3H1, C1orf50, ENSG00000283580, CDC20,
CDC20-DT, HYI, HYI-AS1, ST3GAL3, ENSG00000236200, LOC107984948, KIF2C, RPS8, AL592166.1, SNORD55, EIF2B3, UROD, TOE1, MUTYH, TESK2, ENSG00000288208, MMACHC, CCDC163, PRDX1, NASP, ENSG00000289407, GPBP1L1, PIK3R3, FAAH, ATPAF1,
STIL, FOXD2, CDKN2C, ENSG00000290102, OSBPL9, AL445685.1, ENSG00000285839, KTI12, BTF3L4, ZYG11A, SCP2, CPT2, ENSG00000230138, NDC1, TCEANC2, TMEM59, MIR4781, OMA1, AL035411.3, JUN, LOC101926907, ENSG00000290013, LINC02777, ENSG00000237352, USP1,
ATG4C, LINC00466, PGM1, MIER1, DEPDC1, DEPDC1-AS1, LRRC40, SRSF11, AL353771.1, ANKRD13C, ANKRD13C-DT, ACADM, ENSG00000230863, ZZZ3, DNAJB4, AC103591.3, TTLL7, RPF1, SSX2IP, DNAI3, DDAH1, AC092807.3, SELENOF, HS2ST1, PKN2,
PKN2-AS1, LRRC8B, LRRC8C, LRRC8C-DT, ENSG00000271949, TMED5, CCDC18, DR1, ENSG00000223745, AL049796.1, GCLM, ABCD3, AC118469.2, SLC44A3-AS1, ALG14, PTBP2, SLC35A3, AC118553.1, ENSG00000283761, SLC71A1, ENSG00000288826, TRMT13, SASS6, CDC14A, EEIG2,
HENMT1, AL160171.1, AKNAD1, CLCC1, WDR47, SARS1, PSRC1, GNAI3, ENSG00000290117, AHCYL1, RBM15, RBM15-AS1, LAMTOR5, LAMTOR5-AS1, ST7L, CAPZA1, SLC16A1, ENSG00000226419, MAGI3, TRIM33, ENSG00000233730, MAN1A2, PHGDH, SEC22B, POLR3C,
RNF115, PEX11B, GNRHR2, LIX1L, FMO5, CHD1L, VPS45, ENSG00000285184, ANP32E, PRPF3, RPRD2, TARS2, MCL1, GOLPH3L, C1orf56, CDC42SE1, RFX5, RFX5-AS1, MRPL9, OAZ3, TDRKH, TDRKH-AS1, LCE3A, ILF2, SLC39A1,
CREB3L4, JTB, JTB-DT, TPM3, HAX1, ADAR, PYGO2, ENSG00000271380, FLAD1, TRIM46, KRTCAP2, MTX1, ASH1L, MSTO1, ASH1L-AS1, DAP3, YY1AP1, KHDC4, ARHGEF2, SSR2, LOC105371729, LAMTOR2, LMNA, IQGAP3, GPATCH4,
MRPL24, AL138899.1, IFI16, FCRL6, TAGLN2, DCAF8, DCAF8-DT, CD84, SLAMF1, CD48, F11R, DEDD, ENSG00000289141, UHMK1, UAP1, NUF2, RGS5, LOC127814295, MGST3, ALDH9A1, ENSG00000215838, TMCO1, ENSG00000224358, UCK2, POU2F1,
TIPRL, ATP1B1, FIRRM, METTL18, GORAB, GORAB-AS1, PRRC2C, VAMP4, SUCO, TNFSF4, DARS2, CENPL, CACYBP, LOC105371622, MRPS14, Y_RNA, CEP350, AL353708.1, QSOX1, ENSG00000230124, XPR1, RGS16, NCF2, ENSG00000289581, TSEN15,
EDEM3, SWT1, TRMT1L, TPR, ODR4, AL136987.1, RGS2, ZNF281, PTPN7, ATP2B4, DSTYK, TMCC2, EIF2D, DYRK3, DYRK3-AS1, FCMR, TRAF5, DTL, INTS7, LINC02608, AC092803.1, AC092803.4, RRP15, TGFB2, ENSG00000232480,
DUSP10, MIA3, TLR5, LOC124904522, DEGS1, DNAH14, LBR, SRP9, ACBD3, SNAP47, IBA57, H2AC25, H2BC26, H2BC27P, CCSAP, TTC13, ARV1, ENSG00000229228, DISC1, COA6, COA6-AS1, RBM34, ENSG00000289114, TBCE, LOC124904559,
LYST, ENSG00000229291, ZBTB18, ADSS2, CATSPERE, DESI2, COX20, BX323046.2, HNRNPU, BX323046.1, TFB2M, CNST, ENSG00000227953, ZNF670-ZNF695, ZNF670, ZNF669, ZNF692, ZNF692-DT, GTPBP4, AL359878.1, PFKP, LINC02642, USP6NL, USP6NL-AS1, DHTKD1,
SEC61A2, PHYH, SEPHS1, ENSG00000289585, PRPF18, CDNF, HSPA14, MSANTD7, DCLRE1C, ACBD7, STAM, STAM-DT, ARL5B, MIR1915, MLLT10, DNAJC1, AL158211.2, LOC124902392, ARHGAP21, APBB1IP, PDSS1, SELENOOLP, ENSG00000279212, ABI1, MASTL,
YME1L1, WAC, ENSG00000254635, MTPAP, LOC105376478, ENSG00000289898, ZEB1, ZEB1-AS1, KIF5B, EPC1, CCDC7, ENSG00000286409, NRP1, CREM, AL392046.1, ZNF33A, ZNF37BP, BMS1, CSGALNACT2, CSGALNACT2-DT, SNORD3J, DEPP1, ZFAND4, MAPK8, ERCC6,
CSTF2T, RTKN2, ADO, AC067751.1, JMJD1C, SIRT1, HNRNPH3, PBLD, TET1, DDX50, VPS26A, FAM241B, AIFM2, DNAJB12, P4HA1, NUDT13, MRPS16, ENSG00000227540, USP54, AC073389.1, BMS1P4-AGAP5, GLUD1P3, BMS1P4, ENSG00000290737, ADK,
KAT6B, ZNF503-AS1, TSPAN14, WAPL, WAPL-DT, IFIT3, KIF20B, AL157400.3, PCGF5, CEP55, NOC3L, TCTN3, ENTPD1-AS1, TM9SF3, LCOR, ARHGAP19, ARHGAP19-SLIT1, COX15, CUTC, ENSG00000285932, CHUK, ENSG00000227492, SCD, ENSG00000231188, HIF1AN,
KAZALD1, OGA, KCNIP2-AS1, PPRC1, NOLC1, GBF1, ENSG00000166272, BORCS7, ENSG00000270316, AL358790.1, CNNM2, LOC107984265, NT5C2, AL121929.3, SH3PXD2A-AS1, STN1, SFR1, GSTO1, GSTO2, MIR4482, ENSG00000203497, SHOC2, BBIP1, GPAM, CCDC186,
MIR2110, PDZD8, FAM204A, LINC00867, CACUL1, PRDX3, TIAL1, WDR11, WDR11-DT, NSMCE4A, PLEKHA1, FAM24B, C10orf88B, BUB3, LHPP, EEF1AKMT2, ENSG00000258539, EDRF1, EDRF1-DT, AL158835.2, PTPRE, C10orf143, LRRC27, STK32C, PWWP2B,
ENSG00000289568, SIGIRR, TSPAN4, PGAP2, STIM1, EIF3F, TMEM9B, ENSG00000254860, NRIP3, NRIP3-DT, DENND5A, WEE1, ENSG00000289518, AMPD3, EIF4G2, LOC101928053, BTBD10, AC021269.3, PSMA1, PDE3B, NUCB2, HPS5, GTF2H1, PRMT3, TCP11L1,
CSTF3, CSTF3-DT, CAPRIN1, LOC101929918, CAT, TRIM44, TTC17, AC087276.2, AC068205.2, C11orf96, ENSG00000289990, DGKZ, CKAP5, LRP4-AS1, CSTPP1, MTCH2, NUP160, ZDHHC5, MED19, TMX2, TMX2-CTNND1, LPXN, CCDC86, AP000777.2, PRPF19,
ENSG00000257052, VPS37C, TKFC, DDB1, CYB561A3, TMEM216, LRRC10B, MIR4488, WDR74, RNU2-2, ATL3, COX8A, ENSG00000256100, PPP1R14B, PPP1R14B-AS1, BAD, GPR137, RASGRP2, CDC42BPG, ATG2A, ARL2, ARL2-SNX15, SAC3D1, NEAT1, LTBP3,
KAT5, AP5B1, DRAP1, C11orf68, BANF1, EIF1AD, RAB1B, ENSG00000254762, AP001107.3, ENSG00000289560, BRMS1, DPP3, ENSG00000255517, ZDHHC24, ACTN3, RCE1, LRFN4, ANKRD13D, AP001885.2, POLD4, TBC1D10C, CHKA, ENSG00000255236, FADD, CTTN,
ENSG00000246889, NUMA1, LRRC51, LRTOMT, ANAPC15, ARAP1, STARD10, FCHSD2, PAAF1, COA4, C2CD3, PPME1, PGM2L1, AP001085.1, MIR548AL, RNF169, SPCS2, XRRA1, NEU3, UVRAG, ENSG00000255507, USP35, KCTD21, PRCP, DDIAS,
PCF11, CCDC90B, ENSG00000255234, CREBZF, CHORDC1, ENSG00000280367, FUT4, CWC15, KDM4D, CCDC82, JRKL, BIRC3, TMEM123, TMEM123-DT, AASDHPPT, KBTBD3, ACAT1, AP002433.1, C11orf65, DIXDC1, PIH1D2, NKAPD1, NCAM1, ZW10, RBM7,
C11orf71, ENSG00000255663, BUD13, BUD13-DT, PAFAH1B2, SIDT2, CEP164, AP000892.1, JAML, AP001267.2, RPS25, TRAPPC4, ENSG00000283704, HMBS, H2AX, USP2-AS1, SC5D, SORL1, GRAMD1B, VWA5A, CCDC15, CCDC15-DT, TMEM218, ENSG00000289631, STT3A,
ENSG00000149557, RPUSD4, SIRAL1, FOXRED1, SRPRA, FLI1, ZBTB44-DT, ZBTB44, KDM5A, CCDC77, NINJ2, FBXL14, ENSG00000289832, AKAP3, NDUFA9, ENSG00000255639, VAMP1, GAPDH, IFFO1, MLF2, CDCA3, USP5, LRRC23, ENSG00000111671, RPL13P5,
C12orf57, RNU7-1, U47924.2, RIMKLB, M6PR, LINC02367, STYK1, LINC02366, ETV6, LRP6, BORCS5, LOH12CR2, DUSP16, WBP11, C12orf60, ARHGDIB, EPS8, CMAS, ST8SIA1, ENSG00000250166, IRAG2, AC087239.1, ENSG00000289928, TM7SF3, MED21,
FAR2, DENND5B, AMN1, AMN1-AS1, ENSG00000255760, RPLP2P4, RESF1, YARS2, AC087588.3, ALG10, ALG10B, PPHLN1, ZCRB1, TMEM117, LOC100419293, ENSG00000273015, SCAF11, ENSG00000289046, PCED1B-AS1, RAPGEF3, SLC48A1, VDR, PFKM, ENSG00000269514, PRKAG1,
KMT2D, TUBA1B, ENSG00000258017, TROAP, SPATS2, MCRS1, FMNL3, TMBIM6, BCDIN3D, RACGAP1, COX14, AC074032.1, CERS5, LIMA1, LARP4, SLC11A2, LETMD1, CSRNP2, DAZAP2, GALNT6, SLC4A8, SLC4A8-AS1, NR4A1, SPRYD3, ENSG00000257808,
CSAD, ZNF740, ITGB7, MYG1, AAAS, SP1, PRR13, ENSG00000257379, PCBP2, CBX5, HNRNPA1, ENSG00000289154, TESPA1, BLOC1S1, ENSG00000258311, CD63, DNAJC14, TMEM198B, RPS26, AC034102.3, PA2G4, AC034102.6, MYL6B, MYL6, MYL6B-AS1,
ENSG00000144785, CNPY2, STAT2, PTGES3, NEMP1, DDIT3, LOC128125814, PIP4K2C, B4GALNT1, CTDSP2, SLC16A7, TAFA2, AC048341.2, XPOT, TMBIM4, ENSG00000228144, CAND1, SAXO6, SLC35E3, MDM2, CNOT2, PRANCR, KCNMB4, RAB21, TBC1D15,
NAP1L1, DUSP6, ENSG00000139323, POC1B-GALNT4, LINC02391, EEA1, NUDT4, UBE2N, CRADD, CEP83, CEP83-DT, NR2C1, HAL, ENSG00000257878, NEDD1, TMPO, TMPO-AS1, SLC25A3, ACTR6, ENSG00000257489, GOLGA2P5, GLT8D2, HCFC2, NFYB, TXNRD1,
CHST11, ALDH1L2, WASHC4, C12orf75, RIC8B, ENSG00000257545, TMEM263, TMEM263-DT, IFT81, ANAPC7, GPN3, FAM216A, VPS29, RAD9B, ENSG00000278993, PPP1CC, TRAFD1, HECTD4, PRKAB1, PRKAB1-AS1, CIT, BICDL1, RPLP0, PXN-AS1, DYNLL1,
NRAV, COQ5, MLEC, SPPL3, ENSG00000286493, ENSG00000286586, DIABLO, ZCCHC8, AC127002.2, RSRC2, KNTC1, OGFOD2, ABCB9, ENSG00000256028, MPHOSPH9, MTRFR, SBNO1, SBNO1-AS1, MIR8072, KMT5A, RILPL2, DDX55, DHX37, AC137590.2, EP400P1,
FBRSL1, ZNF84, ZNF84-DT, ZNF140, ZNF891, ZNF10, ENSG00000256825, PSPC1, IFT88, LOC105370103, SAP18, MICU2, SACS, AL391560.2, NUP58, AL590787.1, CDK8, MTIF3, ENSG00000289827, LNX2, ENSG00000186184, PAN3, ENSG00000261485, POMP, ENSG00000289569,
SLC46A3, KATNAL1, BRCA2, ZAR1L, PDS5B, CCDC169, CCDC169-SOHLH2, SUPT20H, PROSER1, NHLRC3, COG6, MRPS31, ELF1, NAA16, ENSG00000230731, ENSG00000251015, COG3, SUCLA2, RB1, RB1-DT, RCBTB2, AL157813.1, ENSG00000289900, FNDC3A, AL161421.1,
CDADC1, ENSG00000288743, SETDB2, PHF11, ARL11, EBPL, TRIM13, MIR3613, ENSG00000275559, ENSG00000176124, DLEU2, ENSG00000276089, RNASEH2B, INTS6-AS1, INTS6, RPS4XP16, MRPS31P5, CKAP2, CKAP2-DT, ENSG00000250299, ENSG00000273784, SUGT1, SUGT1-DT, TDRD3, DIS3,
PIBF1, UCHL3, ENSG00000261553, LMO7, LMO7-AS1, MYCBP2, LOC127898562, SLAIN1, MIR3665, DNAJC3, DNAJC3-DT, RAP2A, AL442067.3, DOCK9, ENSG00000260992, UBAC2, UBAC2-AS1, CLYBL, FGF14-IT1, FGF14-AS2, TPP2, ERCC5, ARGLU1, ENSG00000272274, ING1,
ARHGEF7, AL139384.2, PCID2, CUL4A, LAMP1, CDC16, PIP4P1, PNP, ENSG00000259060, ENSG00000259003, ENSG00000259054, PRMT5, PRMT5-DT, AJUBA, ENSG00000258457, ENSG00000259132, ENSG00000280129, HOMEZ, BCL2L2, NGDN, THTPA, DHRS4L2, NRL, PCK2, DCAF11,
IPO4, AL136295.17, GMPR2, NFATC4, CTSG, G2E3, AP4S1, STRN3, HECTD1, NUBPL, ENSG00000257155, ARHGAP5, SRP54, ENSG00000258704, PPP2R3C, PRORP, ENSG00000258790, PSMA6, MBIP, AL132857.1, GEMIN2, FBXO33, LOC105370460, FKBP3, FANCM,
MIS18BP1, RPS29, LRR1, RPL36AL, MGAT2, RN7SL2, AL627171.1, ENSG00000282885, ENSG00000214900, SOS2, ATL1, GNG2, STYX, CDKN3, CNIH1, SOCS4, WDHD1, TIMM9, KIAA0586, DACT1, JKAMP, L3HYPDH, PPM1A, MNAT1, ZBTB25,
ZBTB1, HSPA2-AS1, HSPA2, MAX, FUT8, ENSG00000276116, TMEM229B, ACTN1, ERH, SLC39A9, SUSD6, SIPA1L1, DCAF4, ZFYVE1, RBM25, PSEN1, ENSG00000133961, PNMA1, MIDEAS, COQ6, FAM161B, ALDH6A1, LIN52, NPC2, ISCA2,
FCF1, AREL1, EIF2B2, MLH3, ACYP1, TMED10, AL691403.2, TTLL5, ERG28, GPATCH2L, AC016526.4, IRF2BPL, LINC02288, POMT2, GSTZ1, AHSA1, VIPAS39, GTF2A1, GTF2A1-AS1, GALC, SPATA7, PSMC1, ENSG00000275198, CALM1, DGLUCY,
AL135818.1, GPR68, TRIP11, AL356017.1, GLRX5, SNHG10, SCARNA13, ATG2B, GSKIP, CCNK, SETD3, CYP46A1, ENSG00000258982, WARS1, WDR25, LINC00523, PPP2R5C, ENSG00000259088, AL118558.3, ENSG00000289482, HSP90AA1, ZNF839, RCOR1, CDCA4, BRF1,
PACS2, TEDC1, FMN1, EMC7, PGBD4, SLC12A6, TSLIG3B, RASGRP1, LOC105370777, FSIP1, LOC105370941, BUB1B, KNSTRN, IVD, RAD51, RAD51-AS1, CHAC1, INO80, NDUFAF1, LTK, TMEM87A, GANC, ZNF106, CDAN1, TTBK2,
UBR1, TP53BP1, MAP1A, ELL3, SERF2, CTDSPL2, ENSG00000259595, SPG11, SHF, SLC12A1, MYEF2, CTXN2, DUT, DUT-AS1, CEP152, ENSG00000259700, GALK2, DTWD1, FAM227B, AC023906.2, RSL24D1, RAB27A, AC018926.2, PIGB, PIGBOS1,
NEDD4, TEX9, ADAM10, ENSG00000286897, CCNB2, SNX1, CIAO2A, ZNF609, DPP8, DENND4A, RAB11A, DIS3L, DIS3L-AS1, ZWILCH, RPL4, C15orf61, IQCH-AS1, PIAS1, CLN6, ENSG00000260007, MYO9A, SENP8, ARIH1, ENSG00000261423, BBS4,
HIGD2B, ADPGK, LOXL1-AS1, UBL7, UBL7-DT, EDC3, CSK, COX5A, PPCDC, MAN2C1, ENSG00000260274, SNUPN, LOC101929408, ISL2, SCAPER, ENSG00000290666, IREB2, PSMA4, MORF4L1, CTSH, ZFAND6, IL16, UBE2Q2P1, LINC00933, PDE8A,
ENSG00000291212, AKAP13, MIR7706, ISG20, ABHD2, AC013565.3, FANCI, POLG, POLG-DT, ANPEP, AP3S2, GDPGP1, CIB1, ENSG00000284626, NGRN, ENSG00000275674, UNC45A, PRC1, CHD2, MIR3175, ARRDC4, SNRPA1, SNRPA1-DT, MRPL28, RAB40C,
WDR90, ENSG00000228201, JMJD8, WDR24, Z92544.2, TSR3, GNPTG, CLCN7, TELO2, HAGH, FAHD1, TRAF7, SNORD60, SNHG19, ENSG00000281010, E4F1, RNPS1, ENSG00000260778, PRSS27, LOC101929566, ZNF200, NAA60, ENSG00000263212, NLRC3, DNAAF8,
ANKS3, ZNF500, UBN1, GLYR1, ALG1, MIR548H2, TXNDC11, MRTFB, CEP20, RPS15A, ARL6IP1, ENSG00000260342, SMG1, THUMPD1, UQCRC2, AC092119.2, COG7, LOC124903667, LOC100421173, ZKSCAN2, ZKSCAN2-DT, NSMCE1, NSMCE1-DT, IL21R, XPO6,
CLN3, ENSG00000261832, ENSG00000288656, ENSG00000289755, ENSG00000289756, RABEP2, NFATC2IP, KIF22, MAZ, AC009133.4, PAGR1, HIRIP3, INO80E, TBX6, SEPHS2, ZNF764, ZNF785, AC093249.2, PRR14, FBRS, ORAI3, STX4, ZNF668, ZNF646, FUS,
PYCARD-AS1, PYCARD, ARMC5, AC026471.3, PHKB, ITFG1, SIAH1, CNEP1R1, AKTIP, ENSG00000288801, ENSG00000280392, ENSG00000245694, MT2A, NUP93, NLRC5, CFAP20, ENSG00000260927, CNOT1, TK2, AC010542.4, CKLF, CKLF-CMTM1, ENSG00000262691, LRRC36, KCTD19,
GFOD2, CENPT, NUTF2, EDC4, PSMB10, NFATC3, AC020978.4, SLC7A6, TANGO6, UTP4, CHTF8, DERPC, EXOSC6, ENSG00000260156, TAT-AS1, IST1, RFWD3, TMPOP2, MLKL, AC009054.2, TMEM170A, ENSG00000261717, MON1B, ENSG00000260479, C16orf46,
ENSG00000245059, ZDHHC7, MIR5093, GSE1, IRF8, C16orf95, C16orf95-DT, KLHDC4, AC126696.1, BANP, RNF166, AC135782.3, ENSG00000197912, MC1R, GLOD4, MRM3, PAFAH1B1, RN7SL774P, SPNS3, NUP88, RPAIN, DERL2, MIS12, BACC1, DLG4,
ACADVL, DVL2, GABARAP, ENSG00000279641, ELP5, CTDNEP1, ZBTB4, ENSG00000181222, CD68, ENSG00000288748, ENSG00000288929, CNTROB, TRAPPC1, PER1, SNORD118, RANGRF, SLC25A35, NDEL1, GAS7, ENSG00000251537, AC005324.5, UBB, PLD6, COPS3, DRG2,
ALKBH5, EPN2-AS1, B9D1, AC124066.1, LGALS9, PIGS, BLTP2, RPL23A, FLOT2, AC024267.6, SSH2, AC023389.1, NSRP1, AC104984.2, hsa-mir-423, MIR423, MIR3184, BLMH, GOSR1, AC005562.1, ENSG00000248121, ENSG00000290395, ENSG00000264148, ENSG00000266865, LOC107984974,
EVI2A, C17orf75, CCT6B, ZNF830, LIG3, RFFL, SLFN13, AP2B1, RPL19, MED1, IKZF3, ORMDL3, PSMD3, CASC3, IGFBP4, LOC105371773, CCR7, KRT10-AS1, EIF1, KLHL11, DHX58, GHDC, STAT5A, COASY, PSMC3IP,
AC067852.5, CNTD1, COA3, AARSD1, PTGES3L-AARSD1, RUNDC1, PTGES3L, RND2, NBR1, ENSG00000267002, ENSG00000279602, ARL4D, TMEM101, HROB, GPATCH8, NMT1, DCAKD, HEXIM1, AC142472.1, ENSG00000262879, CDC27, KPNB1, KPNB1-DT, SP2, ENSG00000264920,
NFE2L1, NFE2L1-DT, CBX1, CALCOCO2, ATP5MC1, ZNF652, ZNF652-AS1, MYCBPAP, AC021491.1, TOB1, TOB1-AS1, SPAG9, MBTD1, UTP18, COX11, STXBP4, PCTP, TRIM25, AC015912.3, COIL, VEZF1, SRSF1, ENSG00000266086, MKS1, LPO,
LOC105371841, MTMR4, ENSG00000289147, LOC124904154, PPM1E, TRIM37, LOC124904039, SKA2, SMG8, CLTC, AC091271.1, VMP1, PTRH2, RNFT1, RNFT1-DT, BCAS3, BRIP1, TANC2, AC005972.3, DCAF7, ENSG00000288894, MAP3K3, LIMD2, STRADA, CCDC47,
DDX42, SMARCD2, TEX2, POLG2, DDX5, CEP95, RGS9, CEP112, PRKCA, PRKAR1A, SLC39A11, VCF1, MTNAP1, CDC42EP4, RPL38, FDXR, ENSG00000270993, MIF4GD, MIF4GD-DT, SLC25A19, ENSG00000228007, GRB2, MRPL38, FBF1, UBALD2,
MFSD11, SRSF2, SEPTIN9, ENSG00000279572, BIRC5, CANT1, ACTG1, ENSG00000289182, NPLOC4, TSPAN10, ANAPC11, ALYREF, AC132872.1, LINC01970, CYBC1, THOC1, ENSG00000263884, TYMS, ENSG00000176912, SMCHD1, TGIF1, ENSG00000262001, RALBP1, CEP76, PSMG2,
CEP192, ENSG00000266969, SNRPD1, ABHD3, AC011731.1, OSBPL1A, SS18, TRAPPC8, AC009831.1, RNF138, ENSG00000265008, ZNF396, TPGS2, KIAA1328, ATP5F1A, HAUS1, ARK2N, SMAD2, ZBTB7C, MBD1, CXXC1, ME2, C18orf54, STARD6, TCF4,
TXNL1, WDR7, NARS1, LMAN1, KDSR, KDSR-DT, VPS4B, SERPINB8, LOC105372165, TIMM21, FBXO15, CNDP2, ZNF407, ZNF407-AS1, TXNL4A, AC010641.2, RNF126, AC004156.1, ENSG00000279753, ARHGAP45, POLR2E, GPX4, STK11, PCSK4, UQCR11,
ENSG00000267059, CSNK1G2, MKNK2, SPPL2B, LSM7, ENSG00000288906, GNA15-DT, SMIM24, MFSD12, AC005786.2, EEF2, PIAS4, UBXN6, AC011498.1, HDGFL2, PLIN3, CATSPERD, LONP1, DUS3L, RFX2, ENSG00000284490, CD70, GPR108, MIR6791, TRIP10,
VAV1, ARHGEF18, XAB2, PET100, ENSG00000268400, ELAVL1, ENSG00000289255, CERS4, ZNF559, ZNF559-ZNF177, ZNF562, ICAM1, ICAM4, RAVER1, AC114271.1, ICAM3, KEAP1, KRI1, CDKN2D, ILF3, ILF3-DT, QTRT1, TMED1, YIPF2, TIMM29,
SPC24, ECSIT, ZNF627, ZNF440, ZNF700, ENSG00000267179, ZNF433-AS1, ENSG00000286098, TNPO2, RNASEH2A, SYCE2, MIR5695, CALR, MIR27A, MIR23A, MIR24-2, DCAF15, RFX1, AC022098.4, ASF1B, ADGRL1-AS1, DDX39A, DNAJB1, TECR, MIR639,
ADGRE2, AKAP8L, WIZ, TPM4, RAB8A, AP1M1, AC020911.3, CHERP, AC008764.6, MED26, ENSG00000141979, MRPL34, MVB12A, AC010319.3, FCHO1, RPL18A, PIK3R2, ENSG00000268173, ENSG00000269145, PGPEP1, UBA52, SUGP2, ARMC6, PBX4, ATP13A1,
ZNF101, ZNF93, LINC00662, LINC02987, UQCRFS1, UQCRFS1-DT, URI1, RGS9BP, NUDT19, ENSG00000267475, CEP89, FAAP24, ZNF302, SCGB2B2, ENSG00000279329, U2AF1L4, ENSG00000188223, PSENEN, ENSG00000267120, PROSER3, ARHGAP33, HCST, NFKBID, SDHAF1, ZFP82,
ZNF566, ZNF566-AS1, ZNF850, ZNF850-DT, ZNF790, ZNF420, AC010632.1, ZNF585B, ZNF570, ZNF569, SIPA1L3, WDR87, YIF1B, CATSPERG, PSMD8, MAP4K1, ECH1, GMFG, ENSG00000290031, SUPT5H, EID2B, AC011500.3, ZNF546, AKT2, PLD3,
C19orf47, PRX, SERTAD3, SERTAD3-AS1, RAB4B, ENSG00000171570, HNRNPUL1, CCDC97, LOC105372401, B9D2, TMEM91, DMAC2, RABAC1, ATP1A3, ENSG00000285505, ZNF574, ENSG00000289115, CIC, PAFAH1B3, PRR19, MEGF8, ENSG00000213904, ZNF575, IRGQ, ZNF576,
SRRM5, ZNF428, ZNF45, ZNF221, ZNF230, ZNF230-DT, ZNF224, ZNF225-AS1, ZNF225, ZNF226, AC138470.2, ZNF235, TOMM40, ENSG00000267282, PPP1R13L, POLR1G, OPA3, EML2-AS1, GIPR, QPCTL, SNRPD2, ENSG00000267395, DMWD, IRF2BP1, DACT3,
SLC1A5, ARHGAP35, TMEM160, SAE1, INAFM1, NAPA, NOP53, CARD8, CARD8-AS1, ZNF114, ENSG00000268186, SYNGR4, TMEM143, CYTH2, LOC105372430, SPHK2, RPL18, BCAT2, PPP1R15A, GYS1, RUVBL2, PIH1D1, TBC1D17, AKT1S1, IL4I1,
ATF5, NUP62, VRK3, ZNF473, ZNF175, ENSG00000289967, ZNF701, ZNF888, ENSG00000269646, MYADM, ENSG00000228323, KMT5C, AC020922.4, COX6B2, UBE2S, ZNF628, ENSG00000269859, U2AF2, ZNF805, ZNF543, ZNF773, ZNF416, ZNF417, ENSG00000269476, ZNF544,
ENSG00000283515, ERVK3-1, ZNF837, ZNF446, AC012313.7, ZBTB45, TRIM28, RN7SL525P, ENSG00000267858, RPS7, LOC124907726, RSAD2, CMPK2, ENSG00000236008, YWHAQ, KLF11, RRM2, ODC1, ENSG00000257135, DDX1, SMC6, GEN1, TTC32, ENSG00000271991, ATAD2B,
UBXN2A, FAM228B, DNAJC27, DNAJC27-AS1, ASXL2, SELENOI, AGBL5, CAD, EIF2B4, SNX17, PPM1G, MRPL33, LCLAT1, MEMO1, DPY30, ENSG00000288937, RASGRP3, SULT6B1, CEBPZOS, CYP1B1, CYP1B1-AS1, ENSG00000227028, THADA, CRIPT, PIGF,
TTC7A, MCFD2, CALM2, ENSG00000273269, FOXN2, ERLEC1, ENSG00000115239, ACYP2, ENSG00000289065, SPTBN1, RPS27A, CLHC1, PRORSD1P, PNPT1, BCL11A, PUS10, PEX13, ENSG00000212978, DEMA1, AHSA2P, USP34, USP34-DT, LOC107985767, ENSG00000289855, EHBP1,
UGP2, ENSG00000289943, AC012368.1, ENSG00000260101, AFTPH, SLC1A4, ETAA1, LINC01829, ARHGAP25, GFPT1, AAK1, PCBP1-AS1, C2orf42, SNRPG, ENSG00000235035, PRADC1, CCT7, ALMS1, ENSG00000285068, TPRKB, DGUOK, MTHFD2, AC073263.2, WDR54, ENSG00000159239,
C2orf81, WBP1, MAT2A, PARTICL, POLR1A, PTCD3, KDM3A, EIF2AK3, EIF2AK3-DT, MRPS5, ZNF514, ZNF2, ENSG00000289685, ANKRD36C, TMEM127, CIAO1, SNRNP200, AC021188.1, NCAPH, ARID5A, LMAN2L, TXNDC9, EIF5B, IL18RAP, NPHP1,
BUB1, LOC105373554, AC017002.6, ZC3H8, TTL, POLR1B, CKAP2L, DBI, C2orf76, RALB, RNU4ATAC, ENSG00000265451, CLASP1, NIFK-AS1, TSN, BIN1, IWS1, POLR2D, SMPD4, MZT2B, VMA22, IMP4, PLEKHB2, SMPD4BP, MZT2A,
CCDC74A, RAB3GAP1, R3HDM1, ZRANB3, UBXN4, DARS1, CXCR4, ARHGAP15, ZEB2, ZEB2-AS1, ENSG00000275372, ENSG00000276706, NMI, RIF1, TANK, ENSG00000224467, IFIH1, GCA, GALNT3, AC009495.3, PPIG, PHOSPHO2, CFAP210, ENSG00000213160, DYNC1I2,
HAT1, ITGA6, PDK1, ENSG00000225205, MAP3K20, SP3, LINC01305, CIRSR, SCRN3, ATF2, MIR933, AC096649.1, ATP5MC3, MTX2, AC074286.1, HNRNPA3, AC079305.3, MIR4444-1, NFE2L2, IFT70B, IFT70A, CHROMR, PRKRA, PJVK, ITPRID2,
NUP35, ANKAR, OSGEPL1, OSGEPL1-AS1, PMS1, ORMDL1, NEMP2, NEMP2-DT, GLS, AC005540.1, NABP1, ENSG00000288900, STK17B, PGAP1, ANKRD44, SF3B1, HSPD1, MOB4, C2orf69, LOC101927687, ORC2, ENSG00000183308, NDUFB3, HYCC2, CASP8,
STRADB, TRAK2, ALS2, NOP58, BMPR2, AC064836.3, ICA1L, CARF, WDR12, CYP20A1, ENSG00000289294, ABI2, AC010731.2, PIKFYVE, SPAG16, ENSG00000196096, BARD1, CATIP-AS1, ENSG00000288819, USP37, CNOT9, NHEJ1, CNPPD1, RETREG2, ANKZF1,
ATG9A, STK16, GLB1L, TUBA4A, TUBA4B, SPEGNB, FARSB, ACSL3, CUL3, DOCK10, IRS1, AC010735.2, MFF, MFF-DT, AGFG1, MIR5703, SP110, PTMA, COPS7B, PDE6D, DIS3L2, EIF4E2, TIGD1, MIR5001, EFHD1,
HJURP, COPS8, COPS8-DT, UBE2F, ANKMY1, MTERF4, ENSG00000289253, HDLBP, SEPTIN2, TRIB3, SDCBP2, SDCBP2-AS1, SIRPB1, ENSG00000260861, LOC100289473, UBOX5, FASTKD5, DNAAF9, ENSG00000288577, CDC25B, ENSG00000274949, PRNP, RASSF2, PCNA, GPCPD1,
TMX4, ENSG00000229766, BFSP1, SNX5, MGME1, NAA20, LINC00237, RPS15AP1, XRN2, AL117332.1, GZF1, MCTS2, ID1, ENSG00000289875, BCL2L1, TTLL9, PDRG1, NOL4L, C20orf203, E2F1, AHCY, TP53INP2, GDF5, CEP250, SPAG4,
CPNE1, RBM12, RBM39, ENSG00000289872, NORAD, AL035420.1, SLA2, DSN1, RBL1, AL136172.1, MROH8, RPN2, TTI1, RPRD1B, ZHX3, SRSF6, ENSG00000288000, SERINC3, PIGT, DNTTIP1, WFDC3, UBE2C, PCIF1, AL162458.1, NCOA5,
TP53RK, ENSG00000271784, ZMYND8, ENSG00000289848, RNF114, AL161937.1, LINC01275, CEBPB-AS1, LINC01270, PTPN1, ZNF217, PFDN4, AURKA, CSTF1, RTF2, RAE1, ZBP1, STX16, GNAS, FAM217B, MTG2, ENSG00000289537, ENSG00000130703, ENSG00000273812, ENSG00000289634,
ENSG00000225978, HAR1B, ENSG00000274915, PTK6, STMN3, AL121845.4, UCKL1, MIR6813, HSPA13, C21orf91, MRPL39, USP16, AF129075.2, ENSG00000156273, MIS18A, CFAP298, CFAP298-TCP10L, IFNAR2, IFNAR2-IL10RB, IFNAR1, ENSG00000289238, GART, SON, RCAN1, ENSG00000288711,
ENSG00000159216, CBR3-AS1, CLDN14-AS1, ENSG00000289221, AP001432.1, VPS26C, AP001412.1, DYRK1A, AP001437.1, AP001437.2, PRDM15, ZBTB21, ZNF295-AS1, PKNOX1, HSF2BP, RRP1B, PDXK, TRAPPC10, TRPM2, SUMO3, ADARB1, SLC19A1, COL6A1, C21orf58, PCNT,
IL17RA, ADA2, BCL2L13, USP18, HIRA, MRPL40, UFD1-AS1, C22orf39, ARVCF, TANGO2, DGCR8, CRKL, THAP7, THAP7-AS1, UBE2L3, YDJC, YPEL1, CABIN1, GUCD1, Z99774.1, MIATNB, ENSG00000275942, ENSG00000276991, HSCB, CHEK2,
CCDC117, AP1B1, ENSG00000290778, NF2, OSM, TBC1D10A, MORC2, TUG1, RNF185, MIR3928, DRG1, SFI1, YWHAH, YWHAH-AS1, FBXO7, TOM1, AL008635.1, MYH9, MYH9-DT, EIF3D, RAC2, GGA1, PDXP-DT, PDXP, PLA2G6,
DDX17, JOSD1, GTPBP1, SUN2, TNRC6B, ADSL, ENSG00000284431, MRTFA, ST13, XPNPEP3, ENSG00000235513, ACO2, PHF5A, CCDC134, CENPM, ARFGAP3, PARVG, KIAA0930, SIRAL2, AL121672.1, GTSE1, GTSE1-DT, CERK, CHKB, CHKB-DT,
SETMAR, ITPR1, LOC124906209, ARL8B, THUMPD3, AC026191.1, SETD5, OGG1, TADA3, ARPC4, ARPC4-TTLL3, IL17RE, AC022007.1, TATDN2, ENSG00000289763, MKRN2, CHCHD4, TMEM43, CCDC174, NR2C2, FGD5-AS1, RBSN, ENSG00000289750, HACL1, BTD,
TBC1D5, SATB1, RPL15, NKIRAS1, TOP2B, MIR4442, NGLY1, OXSM, AZI2, ENSG00000283563, CMTM6, CNOT10, UBP1, CLASP2, MLH1, EPM2AIP1, LRRFIP2, ENSG00000290046, OXSR1, ENSG00000223797, CTNNB1, TRAK1, SEC22C, NKTR, CCDC13,
POMGNT2, ENSG00000186448, ENSG00000233509, ZDHHC3, SACM1L, ENSG00000230530, LZTFL1, AC099782.2, ENSG00000288718, SETD2, ENSG00000227398, ELP6, MAP4, NME6, ENSG00000289043, ENSG00000164053, AC134772.1, SHISA5, SLC26A6, SLC25A20, GPX1, RHOA, TCTA, ENSG00000290318, NICN1,
ENSG00000283189, APEH, HYAL3, NAA80, RASSF1, RASSF1-AS1, AC096920.1, MANF, ENSG00000288988, ABHD14B, ACY1, POC1A, PHF7, BAP1, GLT8D1, SPCS1, ENSG00000280417, CCDC66, DENND6A, DENND6A-DT, LOC124906379, THOC7, ATXN7, EOGT, ENSG00000244513,
TMF1, FOXP1, ENSG00000270562, SHQ1, GBE1, CGGBP1, ZNF654, LOC128031834, TBC1D23, AC129803.1, TOMM70, LNP1, TFG, ZBTB11, ZBTB11-AS1, RPL24, ENSG00000244119, CEP97, CD47, CIP2A, DZIP3, PHLDB2, AC117509.1, ABHD10, GTPBP8,
AC074044.1, QTRT2, CCDC191, AC092468.1, ARHGAP31-AS1, GSK3B-DT, LRRC58, BTNL12P, HCLS1, GOLGB1, ENSG00000288868, WDR5B, ENSG00000242531, WDR5B-DT, SEMA5B, HACD2, ENSG00000239523, CCDC14, SLC12A8, ALG1L1P, PLXNA1, RPN1, LOC124900558, CFAP92, ISY1,
ISY1-RAB43, ENSG00000288996, ENSG00000206417, ATP2C1, MRPL3, LOC105374114, TOPBP1, ENSG00000291042, ANAPC13, CEP63, ENSG00000288700, MSL2, AC096992.2, NCK1, NCK1-DT, CEP70, PIK3CB, MRPS22, NMNAT3, PXYLP1, ATR, U2SURP, DIPK2A, PLSCR2, GYG1,
TSC22D2, SERP1, SELENOT, P2RY14, MBNL1, MBNL1-AS1, ENSG00000289885, AC117394.2, ENSG00000290079, MISO1, TIPARP, LINC00886, LEKR1, LINC00881, ENSG00000289409, RNA5SP146, AC092944.1, GFM1, TRIM59, TRIM59-IFT80, PDCD10, SERPINI1, LRRIQ4, SEC62, FHL1P1,
RPL22L1, TNFSF10, NCEH1, AC108667.2, ECT2, TBL1XR1, ZMAT3, ACTL6A, TTC14, TTC14-DT, FXR1, DNAJC19, SOX2-OT, ALG3, EEF1AKMT4, EEF1AKMT4-ECE2, MAGEF1, LOC107986163, TMEM41A, TMEM41A-DT, TRA2B, DNAJB11, TBCCD1, EIF4A2, AC112907.3

Transcription factor: MYB (MYB proto-oncogene, transcription factor)
